Organism: Homo sapiens
Source: GenCC gene-disease validity submissions

Genes (1):
- ATP7B (ATPase copper transporting beta): definitive (autosomal recessive, ClinGen) PMID:8298639 PMID:9430732; strong (autosomal recessive, Genomics England PanelApp); strong (autosomal recessive, Labcorp Genetics (formerly Invitae)) PMID:277900 PMID:10441329; supportive (autosomal recessive, Orphanet) PMID:22240481 PMID:23333878; 1 more

Disease: Wilson disease
Identifier: MONDO:0010200
